# Rundc3b

Organism: Mus musculus
Source: miEAA, miRTarBase mature

microRNAs (4):
mmu-miR-17-5p, mmu-miR-5101, mmu-miR-669b-5p, mmu-miR-9-5p
